Organism: Mus musculus
Source: miEAA, miRTarBase mature

microRNAs (9):
- mmu-miR-290a-5p
- mmu-miR-292a-5p
- mmu-miR-466d-5p
- mmu-miR-466i-5p
- mmu-miR-466k
- mmu-miR-466l-5p
- mmu-miR-466n-5p
- mmu-miR-592-5p
- mmu-miR-669n

microRNA set: Frk
